Organism: Arabidopsis thaliana
Source: Gene Ontology annotations
Aspect: biological process
Evidence codes: IBA biological aspect of ancestor; IDA direct assay; IGI genetic interaction; IMP mutant phenotype

Genes annotated directly (6):
- AT5G38520 (alpha/beta-Hydrolases superfamily protein): acts upstream of or within, IMP PMID:27920339 | involved in, IBA
- HCAR (coenzyme F420 hydrogenase family / dehydrogenase, beta subunit family): acts upstream of or within, IDA PMID:21934147
- NPQ1 (non-photochemical quenching 1): acts upstream of or within, IGI with VTE1 PMID:16258032 | involved in, IBA
- RSR4 (Aldolase-type TIM barrel family protein): acts upstream of or within, IMP PMID:16766694
- SOX (sulfite oxidase): acts upstream of or within, IMP PMID:17425719
- VTE1 (tocopherol cyclase, chloroplast / vitamin E deficient 1 (VTE1) / sucrose export defective 1 (SXD1)): acts upstream of or within, IGI with NPQ1 PMID:16258032

Further genes annotated to more specific terms (59):
ABC1, ACD1, ACD2, ACDO1, ACLA-1, ALB1, AT1G74470, AT2G40400, AT4G11910, AT4G11911, CH1, CHLI1, CHLI2, CHLM, CIP7, CLA1, CLH1, CLH2, CRD1, CYP89A9, DXPS1, EMB3143, ETFBETA, FdC2, FLU,
G4, GSA1, GSA2, GUN4, GUN5, HEMA1, HEMA2, HEMA3, HEMB1, hemb2, HEMC, HEMD, HEME1, HEME2, hemf2, HEMG2, IPP1, IPP2, ISPF, LIN2, LZF1, MES16, NOL, NYC1, NYE1,
PCB2, PIL5, POR C, PORA, PORB, PPH, PPOX, PSB29, RIF10

GO term: chlorophyll metabolic process
The chemical reactions and pathways involving chlorophyll, any compound of magnesium complexed in a porphyrin (tetrapyrrole) ring and which functions as a photosynthetic pigment.
Identifier: GO:0015994
Synonyms: chlorophyll metabolism
Parent terms: is a porphyrin-containing compound metabolic process
Child terms with annotated genes: chlorophyll biosynthetic process (43); chlorophyll catabolic process (16); chlorophyll cycle (1)
